microRNA set: NONMMUG020586
Species: Mus musculus
Database: miEAA, NPInter precursor

microRNAs (15):
- mmu-mir-122
- mmu-mir-125a
- mmu-mir-125b-1
- mmu-mir-132
- mmu-mir-148a
- mmu-mir-148b
- mmu-mir-150
- mmu-mir-152
- mmu-mir-200b
- mmu-mir-212
- mmu-mir-21a
- mmu-mir-27a
- mmu-mir-27b
- mmu-mir-421
- mmu-mir-494
